Organism: Rattus norvegicus
Source: Alliance of Genome Resources disease annotations
Evidence codes: IEA electronic annotation

Associated genes (1):
- Pde6b (phosphodiesterase 6B): implicated via orthology, IEA based on PDE6B (Hsa), Pde6b (Mmu)

Disease: congenital stationary night blindness autosomal dominant 2
A congenital stationary night blindness characterized by autosomal dominant inheritance that has material basis in heterozygous mutation in the PDE6B gene on chromosome 4p16.
Identifier: DOID:0110863
Synonyms: congenital stationary night blindness, Rambusch type; CSNBAD2
Parent terms: is a congenital stationary night blindness; is a autosomal dominant disease
